Relations of Homo sapiens TBC1D13 in curated interaction databases, through Pathway Commons

TBC1D13 interacts with ANPEP (BioGRID) [PMID 35831314]; ARHGEF5 (IntAct/BioGRID) [PMID 32296183]; ARMC1 (BioGRID) [PMID 35831314]; NBR1 (BioGRID) [PMID 33545068]; PAPSS1 (BioGRID) [PMID 35831314]; PLIN3 (IntAct/BioGRID) [PMID 32296183]; SEC23IP (BioGRID) [PMID 22939629]; SPDYE4 (IntAct/BioGRID) [PMID 32296183]; TEPSIN (IntAct/BioGRID) [PMID 32296183]; TRIM67 (BioGRID) [PMID 36215168]; VPS35 (IntAct) [PMID 24980502]; WDR12 (BioGRID) [PMID 22939629]; ZNF618 (IntAct/BioGRID) [PMID 32296183].